Organism: Homo sapiens
Source: miEAA, miRPathDB GO Biological process mature

microRNAs (1):
hsa-miR-378a-3p

microRNA set: smoothened signaling pathway involved in spinal cord motor neuron cell fate specification
